# transcription factor TFIIF complex

Organism: Dictyostelium discoideum
Source: Gene Ontology annotations
Aspect: cellular component
Evidence codes: IBA biological aspect of ancestor; IEA electronic annotation; ISS sequence or structural similarity

A general transcription initiation factor which in humans consists of a heterodimer of an alpha and a beta subunit. Helps recruit RNA polymerase II to the initiation complex and promotes translation elongation.

Genes annotated directly (2):
- gtf2f1 (transcription initiation factor IIF subunit alpha): part of, IBA
- gtf2f2 (TFIIF subunit): part of, IEA; ISS; IBA

Identifier: GO:0005674
Parent terms: is a RNA polymerase II transcription regulator complex; part of RNA polymerase II, holoenzyme
